microRNA set: positive regulation of proteolysis (GO:0045862)
Species: Mus musculus
Database: miEAA, GO Annotations indirect mature

microRNAs (94):
mmu-miR-10a-5p, mmu-miR-10b-5p, mmu-miR-1187, mmu-miR-1195, mmu-miR-1198-5p, mmu-miR-1199-5p, mmu-miR-124-3p, mmu-miR-125b-5p, mmu-miR-129-1-3p, mmu-miR-129-2-3p, mmu-miR-129-5p, mmu-miR-132-3p, mmu-miR-134-5p, mmu-miR-150-5p, mmu-miR-155-5p, mmu-miR-15a-5p, mmu-miR-17-5p, mmu-miR-181a-5p, mmu-miR-188-3p, mmu-miR-1894-5p, mmu-miR-1896, mmu-miR-1912-3p, mmu-miR-1b-5p, mmu-miR-20a-5p, mmu-miR-24-3p,
mmu-miR-26a-5p, mmu-miR-297a-5p, mmu-miR-297b-3p, mmu-miR-297b-5p, mmu-miR-297c-5p, mmu-miR-298-5p, mmu-miR-29b-3p, mmu-miR-301b-3p, mmu-miR-3057-3p, mmu-miR-3075-5p, mmu-miR-3079-5p, mmu-miR-3082-5p, mmu-miR-3089-5p, mmu-miR-3095-5p, mmu-miR-30a-5p, mmu-miR-30b-5p, mmu-miR-30c-5p, mmu-miR-30d-5p, mmu-miR-30e-5p, mmu-miR-339-5p, mmu-miR-340-5p, mmu-miR-343, mmu-miR-344d-3p, mmu-miR-344e-3p, mmu-miR-3471,
mmu-miR-3473c, mmu-miR-34b-5p, mmu-miR-381-3p, mmu-miR-384-5p, mmu-miR-410-3p, mmu-miR-425-5p, mmu-miR-434-3p, mmu-miR-466a-3p, mmu-miR-466a-5p, mmu-miR-466b-3p, mmu-miR-466c-3p, mmu-miR-466d-3p, mmu-miR-466d-5p, mmu-miR-466e-3p, mmu-miR-466e-5p, mmu-miR-466g, mmu-miR-466h-3p, mmu-miR-466h-5p, mmu-miR-466i-5p, mmu-miR-466j, mmu-miR-466k, mmu-miR-466l-5p, mmu-miR-466m-3p, mmu-miR-466m-5p, mmu-miR-466n-5p,
mmu-miR-466o-3p, mmu-miR-466p-3p, mmu-miR-466p-5p, mmu-miR-467g, mmu-miR-511-3p, mmu-miR-5119, mmu-miR-5127, mmu-miR-5135, mmu-miR-532-3p, mmu-miR-539-3p, mmu-miR-541-5p, mmu-miR-590-3p, mmu-miR-665-3p, mmu-miR-669m-5p, mmu-miR-706, mmu-miR-709, mmu-miR-876-5p, mmu-miR-883b-5p, mmu-miR-9-5p
